Curated Gene Ontology annotations of one organism
Evidence codes: ISS sequence or structural similarity

mitochondrial inner membrane (cellular component, GO:0005743)
- MT-CYB (Cytochrome b): located in, ISS

Organism: Micronycteris giovanniae
